Set: PMC2929951__F8
Species: Homo sapiens
Database: Harmonizome dataset PFOCR Pathway Figure Associations 2024
Description: Mapping Drug Physico-Chemical Features to Pathway Activity Reveals Molecular Networks Linked to Toxicity Outcome (Pathway Figure Optical Character Recognition, )
Study: PMC2929951
Link: https://pfocr.wikipathways.org/figures/PMC2929951__F8.html
Set type: pathway
Association: protein-pathway associations extracted from figures in published literature
Measurement: association by literature curation

Genes (17):
APC, CBL, CTNNB1, DAAM1, FN1, GPX1, GRB2, GSK3B, JUN, MYC, NEFH, NEFL, NEFM, RHOA, ROCK2, SRC, TGFA
